Organism: Homo sapiens
Source: ChEA3 tissue library, pancreas
Content: genes co-expressed with the factor in samples of this tissue

Co-expressed genes (300):
ZNF132, ZNF354C, CDK14, ZFP62, TRIM23, ZNF607, CSTF2T, PPP4R3B, GCC1, BIVM-ERCC5, CLIP4, TVP23C-CDRT4, EXOC5, MSANTD4, ZNF322, KLHL9, VPS41, CLCN3, OR2C3, AC011330.5, HSD17B4, ZNF304, OBI1, AKT3, UBR1,
WASHC4, FOCAD, RAB3GAP1, KLHL2, ENPP4, GPD2, ZDHHC2, ARFIP1, CTD-2666L21.1, RP11-453E17.3, NECTIN3, ATF2, EFR3A, SETD3, BBS7, ELP3, LMBRD2, COPB2, IGIP, EXOC2, CASD1, PLCL2, ZNF45, C21orf91, HFM1,
ATP6V1A, ARFGEF2, CLCN4, PRKAR1A, HCFC2, MED23, ATP7A, ZDHHC21, EIF4B, TMEM170B, ZNF25, VWC2L, LEPR, LRBA, ATP10D, SACM1L, CPD, DNAJC6, VAPB, CREB1, CPNE3, METTL14, KBTBD7, AP3M2, NCOA4,
NEK7, SERINC3, ZSCAN12, OR6E1P, MFSD1, ENDOD1, FBXO38, ZNF512, KLHL12, PAM, ZNF879, HEATR5B, ZNF772, ZNF148, IFT46, ALCAM, SCAMP1, TAPT1, KBTBD6, ZNF189, CPE, PPP1CB, STARD4, CDYL2, HIPK3,
ZNF501, ATL1, KLHDC10, COG3, P2RY1, ZNF28, COPA, DENND11, RDH11, ZNF502, G3BP2, ZNF836, SLC25A24, LYSMD3, PTK2, BTBD10, ELP1, ZBED8, AP5M1, MGAT4A, PPM1A, ARL15, EDEM3, ZBTB41, ZBTB6,
RP11-553K23.2, HSDL1, RHOBTB3, ZNF252P, AZIN1, VPS50, RANBP6, GOPC, KBTBD8, SKIC3, SRBD1, EXOC1, RAB9B, RNF20, RPRD1A, SPOPL, DENND4C, ANO5, SLC22A15, MTMR6, GLS, ANKMY2, SPART, ATP8A1, CTD-2331H12.8,
IFT70A, DMXL1, GUCY1B1, FAN1, KIDINS220, WDR47, RAB30, ZSCAN23, GTF2A1, THNSL1, NR3C1, ZNF420, DNAJB4, EPS15, ZNF214, LNPK, ZNF510, NUP58, PLRG1, VIPAS39, SGMS1, RRM2B, PJA2, ZNF616, TMX2P1,
ZNF816, OXCT1, POLR2B, TMEM263, LIN7C, APPBP2, NOP9, FAM47E-STBD1, UBE2W, RC3H2, RTF2, ZNF75D, HHAT, RCBTB1, SEC23B, RP11-554D14.2, ELMOD2, FNDC3A, RALGAPB, CHM, ZNF81, CANX, ZKSCAN4, GFPT1, SOCS4,
ZNF654, APPL1, SORL1, RANBP2, TRIQK, MAPK14, NPM1P47, MINDY3, MLH1, TENT5C, TRAPPC11, GPR158, TMEM87B, NDRG3, ZNF627, ZNF658B, PDCL, CEPT1, OSBP, GLE1, ACTR8, TNNI3K, SMARCA5, TYW2, RAB3GAP2,
TTC33, ETNK1, TRMT1L, ZNF17, DNAJC3, ATP2C1, NUDT12, PIGN, NECAP1, ZNF852, SLC39A9, GZF1, RPS6KC1, OTULINL, CYP39A1, SEC22B, ANKRD46, HECTD1, RNF14, STAG1, HELQ, MFAP3, KCTD21, RGS22, KAT14,
TIGD2, ZNF781, RTCB, CRNKL1, ACLY, FAM114A2, SND1, FAAH2, ESR1, GABPA, ZNF197, ABHD5, ZNF845, FAM169A, EXOC4, SARS1, PFKM, KIFAP3, TMEM260, ZZZ3, PLA2G4A, CPO, RGL1, BBS9, POT1,
SYNJ2BP, CLTC, ARFGEF1, STAU2, USO1, PTEN, NSFP1, GPR27, EHHADH, ZNF140, GPR148, MPDZ, VWA8, RPS11, ZNF468, B3GALNT1, RAP2A, ARMCX6, C6orf89, PREPL, ZNF137P, PCSK1, TM9SF2, SLC27A6, SCRN1

Transcription factor: ZNF572 (zinc finger protein 572)
